# protein N-linked glycosylation

Organism: Rattus norvegicus
Source: Gene Ontology annotations
Aspect: biological process
Evidence codes: IBA biological aspect of ancestor; IEA electronic annotation; ISO sequence orthology; ISS sequence or structural similarity

A protein glycosylation process in which a carbohydrate or carbohydrate derivative unit is added to a protein via the N4 atom of an asparagine residue.

Genes annotated directly (26):
- Alg1 (ALG1, chitobiosyldiphosphodolichol beta-mannosyltransferase): acts upstream of positive effect, ISO
- Alg10 (ALG10, alpha-1,2-glucosyltransferase): involved in, ISS; IBA
- Alg13 (ALG13, UDP-N-acetylglucosaminyltransferase subunit): acts upstream of positive effect, ISS; ISO
- Alg14 (ALG14, UDP-N-acetylglucosaminyltransferase subunit): acts upstream of positive effect, ISS; ISO
- Alg2 (ALG2, alpha-1,3/1,6-mannosyltransferase): acts upstream of positive effect, ISO
- Alg6 (ALG6, alpha-1,3-glucosyltransferase): acts upstream of or within, ISO | involved in, ISS; ISO
- Ddost (dolichyl-diphosphooligosaccharide--protein glycosyltransferase non-catalytic subunit): involved in, IEA; IBA; ISO
- Entpd5 (ectonucleoside triphosphate diphosphohydrolase 5): acts upstream of positive effect, ISS; ISO | involved in, IBA
- Ext2 (exostosin glycosyltransferase 2): acts upstream of or within positive effect, ISO
- Fut4 (fucosyltransferase 4): involved in, ISS; ISO
- Fut8 (fucosyltransferase 8): involved in, ISS; IBA; ISO
- Fut9 (fucosyltransferase 9): involved in, ISS; ISO
- Gorab (golgin, RAB6-interacting): involved in, ISS; IEA; ISO
- Magt1 (magnesium transporter 1): involved in, IBA; IEA; ISO
- Mgat2 (alpha-1,6-mannosyl-glycoprotein 2-beta-N-acetylglucosaminyltransferase): acts upstream of or within, ISO | involved in, ISS; IBA; ISO
- Mgat3 (beta-1,4-mannosyl-glycoprotein 4-beta-N-acetylglucosaminyltransferase): acts upstream of or within, ISS; ISO
- Mgat4a (alpha-1,3-mannosyl-glycoprotein 4-beta-N-acetylglucosaminyltransferase A): acts upstream of or within, ISO | involved in, IBA
- Mgat4b (alpha-1,3-mannosyl-glycoprotein 4-beta-N-acetylglucosaminyltransferase B): acts upstream of or within, ISO | involved in, IBA
- Mgat5 (alpha-1,6-mannosylglycoprotein 6-beta-N-acetylglucosaminyltransferase): acts upstream of or within, ISO | involved in, ISS; IBA; ISO
- Ost4 (oligosaccharyltransferase complex subunit 4, non-catalytic): involved in, IBA; IEA; ISO
- Rpn2 (ribophorin II): acts upstream of or within, ISO | involved in, IBA; ISO
- Slc39a8 (solute carrier family 39 member 8): acts upstream of, ISS; ISO
- St6gal1 (ST6 beta-galactoside alpha-2,6-sialyltransferase 1): involved in, ISS; IBA; ISO
- Stt3a (STT3 oligosaccharyltransferase complex catalytic subunit A): involved in, ISS; IEA; ISO
- Stt3b (STT3 oligosaccharyltransferase complex catalytic subunit B): involved in, ISS; IBA; IEA; ISO
- Tmem258 (transmembrane protein 258): acts upstream of or within, ISO | involved in, IEA; ISO

Genes annotated directly: involved in, ISO (9):
- Alg12 (ALG12, alpha-1,6-mannosyltransferase)
- Alg5 (ALG5, dolichyl-phosphate beta-glucosyltransferase)
- Alg9 (ALG9, alpha-1,2-mannosyltransferase)
- B4galt1 (beta-1,4-galactosyltransferase 1)
- B4galt7 (beta-1,4-galactosyltransferase 7)
- Derl3 (derlin 3)
- Pgm3 (phosphoglucomutase 3)
- St3gal1 (ST3 beta-galactoside alpha-2,3-sialyltransferase 1)
- St3gal4 (ST3 beta-galactoside alpha-2,3-sialyltransferase 4)

Genes annotated directly: involved in, IEA; ISO (8):
- Alg11 (ALG11, alpha-1,2-mannosyltransferase)
- Alg3 (ALG3, alpha-1,3- mannosyltransferase)
- Alg8 (ALG8, alpha-1,3-glucosyltransferase)
- Dolpp1 (dolichyldiphosphatase 1)
- Dpagt1 (dolichyl-phosphate N-acetylglucosaminephosphotransferase 1)
- Rft1 (RFT1 glycolipid translocator homolog)
- Tusc3 (tumor suppressor candidate 3)
- Ube2j1 (ubiquitin-conjugating enzyme E2, J1)

Genes annotated directly: acts upstream of or within, ISO (4):
Cwh43 Frey1 Mgat5b Gorasp1

Genes annotated directly: involved in, IBA (11):
ENSRNOG00000069701, Entpd6, Gnptab, Mgat4c, Mgat4d, Mgat4e, Mgat4f, Mogs, Ostcl1, Pmm2, Uggt1

Genes annotated directly: involved in, IBA; ISO (5):
Dad1, Krtcap2, Mgat1, Ostc, Rpn1

Genes annotated directly: involved in, IEA (4):
Tmem258b, Tmem258l2, Tmem258l3, Tmem258l5

Further genes annotated to more specific terms (20):
Dpm2, Srd5a3, Pofut4, Ganc, Dhdds, Engase, Nus1, Dpm3, St8sia2, St8sia4, Man2a1, Prkcsh, St8sia5, Man2a2, St8sia1, Man1b1, St8sia3, Ganab, Dpm1, Pofut3

Identifier: GO:0006487
Synonyms: protein amino acid N-linked glycosylation
Parent terms: is a glycoprotein biosynthetic process
Child terms with annotated genes: dolichol-linked oligosaccharide biosynthetic process (20); N-glycan processing (18); protein post-translational transfer of dolichol-linked oligosaccharide (1); protein co-translational transfer of dolichol-linked oligosaccharide (2)
